# Facial Cleft MP:0008797

Organism: Mus musculus
Source: Enrichr library MGI Mammalian Phenotype Level 4 2024
Set type: genes associated with a phenotype
Resource: http://www.informatics.jax.org/

Genes (30):
- Ambra1 (autophagy/beclin 1 regulator 1)
- Amt (aminomethyltransferase)
- Apaf1 (apoptotic peptidase activating factor 1)
- Cdk20 (cyclin dependent kinase 20)
- Cep135 (centrosomal protein 135)
- Csgalnact1 (chondroitin sulfate N-acetylgalactosaminyltransferase 1)
- Ctnnb1 (catenin beta 1)
- Esrp1 (epithelial splicing regulatory protein 1)
- Fuz (fuzzy planar cell polarity protein)
- Gnb1 (guanine nucleotide binding protein (G protein), beta 1)
- Grhl2 (grainyhead like transcription factor 2)
- Hesx1 (homeobox gene expressed in ES cells)
- Mllt10 (myeloid/lymphoid or mixed-lineage leukemia; translocated to, 10)
- Mmachc (methylmalonic aciduria cblC type, with homocystinuria)
- MORC2
- Nxn (nucleoredoxin)
- Pak1ip1 (PAK1 interacting protein 1)
- Pax6 (paired box 6)
- Pcgf3 (polycomb group ring finger 3)
- Pign (phosphatidylinositol glycan anchor biosynthesis, class N)
- Ptov1 (prostate tumor over expressed gene 1)
- Rab34 (RAB34, member RAS oncogene family)
- Rdh10 (retinol dehydrogenase 10 (all-trans))
- Shroom3 (shroom family member 3)
- Slc25a1 (solute carrier family 25 (mitochondrial carrier, citrate transporter), member 1)
- Tbc1d32 (TBC1 domain family, member 32)
- Tfap2a (transcription factor AP-2, alpha)
- Trim71 (tripartite motif-containing 71)
- Tulp3 (TUB like protein 3)
- Wdpcp (WD repeat containing planar cell polarity effector)
